regulation of oxidative phosphorylation (GO:0002082)
Rattus norvegicus, miEAA, GO Annotations indirect mature

microRNAs (2):
- rno-let-7a-5p
- rno-miR-18a-5p
